Disease: Kallmann Syndrome
Species: Homo sapiens
Database: Comparative Toxicogenomics Database
Identifier: MESH:D017436

Marker or mechanism genes (6):
- FGFR1 (fibroblast growth factor receptor 1): OMIM 147950
- ANOS1 (anosmin 1): OMIM 308700
- FGF8 (fibroblast growth factor 8): OMIM 612702
- PROK2 (prokineticin 2): OMIM 610628
- PROKR2 (prokineticin receptor 2): OMIM 244200
- CHD7 (chromodomain helicase DNA binding protein 7): OMIM 612370
